Organism: Mus musculus (genes given as human orthologs)
Source: Harmonizome dataset MPO Gene-Phenotype Associations
Set type: phenotype
Association: gene-phenotype associations from phenotyping studies of knockout mice
Measurement: association by various assays depending on phenotype

Genes (50):
- UBR1 (ubiquitin protein ligase E3 component n-recognin 1)
- WWOX (WW domain containing oxidoreductase)
- KCNJ9 (potassium inwardly rectifying channel subfamily J member 9)
- ARPC2 (actin related protein 2/3 complex subunit 2)
- CYB561 (cytochrome b561)
- ARPC4 (actin related protein 2/3 complex subunit 4)
- JAK1 (Janus kinase 1)
- KPTN (kaptin, actin binding protein)
- SLC12A1 (solute carrier family 12 member 1)
- CLK1 (CDC like kinase 1)
- MECOM (MDS1 and EVI1 complex locus)
- AKAP9 (A-kinase anchoring protein 9)
- BAG3 (BAG cochaperone 3)
- LAMB2 (laminin subunit beta 2)
- DLL1 (delta like canonical Notch ligand 1)
- ATP5F1A (ATP synthase F1 subunit alpha)
- USP3 (ubiquitin specific peptidase 3)
- DBN1 (drebrin 1)
- MAP2K2 (mitogen-activated protein kinase kinase 2)
- ZMPSTE24 (zinc metallopeptidase STE24)
- RELB (RELB proto-oncogene, NF-kB subunit)
- ACSBG2 (acyl-CoA synthetase bubblegum family member 2)
- CHD7 (chromodomain helicase DNA binding protein 7)
- CPAP (centrosome assembly and centriole elongation protein)
- RAB5C (RAB5C, member RAS oncogene family)
- WHRN (whirlin)
- SLCO1B3 (solute carrier organic anion transporter family member 1B3)
- KISS1R (KISS1 receptor)
- ELMOD1 (ELMO domain containing 1)
- TBC1D2B (TBC1 domain family member 2B)
- ELK4 (ETS transcription factor ELK4)
- ARID4A (AT-rich interaction domain 4A)
- TM9SF4 (transmembrane 9 superfamily member 4)
- FAS (Fas cell surface death receptor)
- SLC38A10 (solute carrier family 38 member 10)
- USP24 (ubiquitin specific peptidase 24)
- ADA (adenosine deaminase)
- CRH (corticotropin releasing hormone)
- TNS2 (tensin 2)
- MIGA2 (mitoguardin 2)
- GRHL3 (grainyhead like transcription factor 3)
- MGAT2 (alpha-1,6-mannosyl-glycoprotein 2-beta-N-acetylglucosaminyltransferase)
- NEU1 (neuraminidase 1)
- RSAD1 (radical S-adenosyl methionine domain containing 1)
- STK32A (serine/threonine kinase 32A)
- PARVB (parvin beta)
- SIRT4 (sirtuin 4)
- PLVAP (plasmalemma vesicle associated protein)
- TFF1 (trefoil factor 1)
- COL4A5 (collagen type IV alpha 5 chain)

Set: abnormal circulating total protein level
total serum protein concentration is outside the normal range (Mammalian Phenotype Ontology, MP_0011888)
Link: http://www.informatics.jax.org/searches/Phat.cgi?id=MP:0011888
